Organism: Homo sapiens
Source: Enrichr library lncHUB lncRNA Co-Expression
Set type: genes whose expression correlates most with the named gene across public RNA-seq samples
Resource: https://amp.pharm.mssm.edu/lnchub/

Genes (100):
- ADRA1D (adrenoceptor alpha 1D)
- ALKBH2 (alkB homolog 2, alpha-ketoglutarate dependent dioxygenase)
- AURKAIP1 (aurora kinase A interacting protein 1)
- BRICD5 (BRICHOS domain containing 5)
- C12orf57 (chromosome 12 open reading frame 57)
- C19orf53 (chromosome 19 open reading frame 53)
- C1orf35 (chromosome 1 open reading frame 35)
- C1QL2 (complement C1q like 2)
- CCDC12 (coiled-coil domain containing 12)
- CDC34 (cell division cycle 34, ubiquitin conjugating enzyme)
- CHRFAM7A (CHRNA7 (exons 5-10) and FAM7A (exons A-E) fusion)
- CHRNA7 (cholinergic receptor nicotinic alpha 7 subunit)
- CHRNB4 (cholinergic receptor nicotinic beta 4 subunit)
- COMMD4 (COMM domain containing 4)
- CRH (corticotropin releasing hormone)
- DDX49 (DEAD-box helicase 49)
- DNAJB8 (DnaJ heat shock protein family (Hsp40) member B8)
- DNLZ (DNL-type zinc finger)
- DPM3 (dolichyl-phosphate mannosyltransferase subunit 3, regulatory)
- DRD5 (dopamine receptor D5)
- ELOB (elongin B)
- ELOF1 (elongation factor 1)
- FAM174C (family with sequence similarity 174 member C)
- FSCN3 (fascin actin-bundling protein 3)
- GADD45GIP1 (GADD45G interacting protein 1)
- GADL1 (GAD like acidic amino acid decarboxylase 1)
- GDF10 (growth differentiation factor 10)
- GFRA2 (GDNF family receptor alpha 2)
- IFI27L1 (interferon alpha inducible protein 27 like 1)
- INAFM1 (InaF motif containing 1)
- KPTN (kaptin, actin binding protein)
- KRT9 (keratin 9)
- KRTCAP2 (keratinocyte associated protein 2)
- LAMTOR2 (late endosomal/lysosomal adaptor, MAPK and MTOR activator 2)
- LENG1 (leukocyte receptor cluster member 1)
- LIN37 (lin-37 DREAM MuvB core complex component)
- LSM7 (LSM7 homolog, U6 small nuclear RNA and mRNA degradation associated)
- LSMEM2 (leucine rich single-pass membrane protein 2)
- MAP2K2 (mitogen-activated protein kinase kinase 2)
- MIIP (migration and invasion inhibitory protein)
- MRPL28 (mitochondrial ribosomal protein L28)
- MRPL53 (mitochondrial ribosomal protein L53)
- MRPL55 (mitochondrial ribosomal protein L55)
- MRPS21 (mitochondrial ribosomal protein S21)
- MSTO1 (misato mitochondrial distribution and morphology regulator 1)
- MYH15 (myosin heavy chain 15)
- NDUFA11 (NADH:ubiquinone oxidoreductase subunit A11)
- NDUFA3 (NADH:ubiquinone oxidoreductase subunit A3)
- NENF (neudesin neurotrophic factor)
- NEUROG1 (neurogenin 1)
- NOSIP (nitric oxide synthase interacting protein)
- NOTO (notochord homeobox)
- NR2C2AP (nuclear receptor 2C2 associated protein)
- NUDT1 (nudix hydrolase 1)
- OR3A1 (olfactory receptor family 3 subfamily A member 1)
- OR52A1 (olfactory receptor family 52 subfamily A member 1)
- P2RY11 (purinergic receptor P2Y11)
- PAM16 (presequence translocase associated motor 16)
- PAXX (PAXX non-homologous end joining factor)
- PCGF1 (polycomb group ring finger 1)
- PET100 (PET100 cytochrome c oxidase chaperone)
- PFDN6 (prefoldin subunit 6)
- PGP (phosphoglycolate phosphatase)
- PMFBP1 (polyamine modulated factor 1 binding protein 1)
- PNKP (polynucleotide kinase 3'-phosphatase)
- POLR2I (RNA polymerase II subunit I)
- POP5 (POP5 ribonuclease P/MRP subunit)
- POP7 (POP7 ribonuclease P/MRP subunit)
- PRR22 (proline rich 22)
- PSMC1 (proteasome 26S subunit, ATPase 1)
- PSMD4 (proteasome 26S subunit ubiquitin receptor, non-ATPase 4)
- PSMG3 (proteasome assembly chaperone 3)
- PTGDR2 (prostaglandin D2 receptor 2)
- RABAC1 (Rab acceptor 1)
- REX1BD (required for excision 1-B domain containing)
- RNF25 (ring finger protein 25)
- RP9 (RP9 pre-mRNA splicing factor)
- RPP30 (ribonuclease P/MRP subunit p30)
- RSPH10B (radial spoke head 10 homolog B)
- RSPO2 (R-spondin 2)
- RXFP3 (relaxin family peptide receptor 3)
- SAC3D1 (SAC3 domain containing 1)
- SAMD11 (sterile alpha motif domain containing 11)
- SCNM1 (sodium channel modifier 1)
- SGF29 (SAGA complex associated factor 29)
- SLC6A2 (solute carrier family 6 member 2)
- SLC7A14 (solute carrier family 7 member 14)
- SLIRP (SRA stem-loop interacting RNA binding protein)
- ST8SIA2 (ST8 alpha-N-acetyl-neuraminide alpha-2,8-sialyltransferase 2)
- SUGP1 (SURP and G-patch domain containing 1)
- SURF2 (surfeit 2)
- TAFA3 (TAFA chemokine like family member 3)
- THAP3 (THAP domain containing 3)
- TMEM81 (transmembrane protein 81)
- TRIR (telomerase RNA component interacting RNase)
- TRPC7 (transient receptor potential cation channel subfamily C member 7)
- UBL5 (ubiquitin like 5)
- WASHC1 (WASH complex subunit 1)
- XTBD1 (XRN2 binding domain containing 1)
- ZNF428 (zinc finger protein 428)

Gene set: LINC01731
